beta-1,4-mannosylglycoprotein 4-beta-N-acetylglucosaminyltransferase activity
Bos taurus, Gene Ontology annotations

Catalysis of the reaction: UDP-N-acetyl-D-glucosamine + beta-D-mannosyl-R = UDP + 4-(N-acetyl-beta-D-glucosaminyl)-beta-D-mannosyl-R.

Identifier: GO:0003830
Parent terms: is a acetylglucosaminyltransferase activity; is a catalytic activity, acting on a glycoprotein
Aspect: molecular function
Evidence codes: IEA electronic annotation

Genes annotated directly (1):
- MGAT3 (beta-1,4-mannosyl-glycoprotein 4-beta-N-acetylglucosaminyltransferase): enables, IEA
